# layer 5 of RSC

Organism: Mus musculus (genes given as human orthologs)
Source: Harmonizome dataset Allen Brain Atlas Adult Mouse Brain Tissue Gene Expression Profiles
Set type: tissue
Association: gene-tissue associations by differential expression of gene across tissues
Measurement: gene expression by in situ hybridization

High expression (572):
YWHAB, PPID, CERCAM, GLB1L2, FLT3LG, GNG12, HP1BP3, PDLIM1, MFSD2B, GXYLT2, KNSTRN, RPH3AL, HOXC10, AGBL1, NSMCE4A, CCDC27, TMEM236, LRRC8B, E2F8, UBXN2B, TMBIM4, BAIAP2L2, CDC25C, TOP2B, CCL4,
KHDRBS3, SAMD7, IFT54, TNNI3K, UBE2I, CD34, GPI, G3BP2, HDAC4, COL5A1, OR6F1, SPIB, DNAJB8, ANKRD17, OVCH2, LOC102723545, VPS37B, OR2T1, IFRD2, CHL1, OR6A2, SLC25A45, RTF2, FERD3L, PACS1,
CDK2, TLE4, CLDN9, ABRA, COX4I2, CNTN3, RELL1, MAPK10, ZC3H14, PRRT3, UBE2W, CCN1, CRX, IGDCC3, NKAP, ANKRD29, CDRT4, SSMEM1, BNIP3L, CRYZL1, RGS18, MAP3K5, KBTBD2, ADAM17, YKT6,
OSBPL10, PCNA, RBL1, POLR2C, PHC1, ACOT12, TMOD4, NOAZFP, TERF2, GZF1, VPS26A, APH1A, NFYA, B3GALT2, OSBPL11, TRIM59, MPHOSPH6, ADD1, PRPF38A, C8orf34, DDX19A, BLNK, UNCX, PRRG1, FHIP1B,
NCALD, DPPA2, CHMP2B, FBXL16, SLC60A1, ZNF641, GPD2, RAB28, SYNJ1, POU5F2, IQGAP3, FIZ1, PLA2G2D, MAPK1, KLHL42, HCAR1, CCNYL1, CD6, TANC2, XKR7, ZMIZ2, MED9, NEURL1B, NR3C1, AGPAT2,
CXorf65, OR5AR1, PPWD1, GALNT9, TLE3, THBS4, PRKCZ, SCO1, PRSS16, SIRT1, GOSR1, POLA2, ACTG2, DENND1C, SDR42E1, TP53INP1, RAB26, PTK2, SFRP5, PLA2G3, MEMO1, LYG1, SLC8B1, TLX1, EYA4,
DLL4, FGF4, RPRM, EPHA5, PIP5K1C, MYL2, FEZF2, ADAMTS9, PABPN1L, BMP3, FBXL20, MMP16, TAF9, ANKLE2, RPE65, SLC30A7, AMMECR1L, WDR4, CNOT7, OR51I2, PXDN, DNAH14, EFHD2, RNF207, DUSP23,
SLC4A10, IGSF21, ZNF729, CST6, SUMO2, TRHDE, RXFP1, TET3, MMP17, LRRC25, CUZD1, HOXA5, YPEL3, ELL2, NAA20, RAD51C, ARNT, CHMP1A, MYSM1, CIBAR1, SH3GL3, EFCAB6, PSD3, ASAP1, DOK5,
CTSG, VOPP1, ZNF606, GDF7, LY6G5B, ZBTB43, SNCB, ATP1A1, ANKRD33B, PITX3, STK38, PRKRIP1, ARHGEF16, MCM7, RHCG, PHETA2, VTI1A, CD8A, CDH18, MSH4, PDE1A, ARHGAP25, RNASEH2C, THRA, POLR3C,
CPLX3, MAMSTR, DKK3, AHRR, RAB20, TBC1D24, PCDHA12, NRAS, NCAPH2, ZKSCAN2, INAVA, TDRD6, ATRIP, ZDHHC24, ATP2B1, P2RY6, PTK7, STC2, PPP1R35, HELB, LOXL4, VKORC1L1, KLC3, POU5F1, RSF1,
AGGF1, RPGRIP1, SIRPA, NLRP6, GRAMD1B, IER5, MED1, PRKCE, ARTN, SPINT1, ZNF597, HSD17B6, SLAMF6, BTBD8, ZNF846, IL20RB, MDP1, ALPK2, ARF1, ETV5, ERGIC1, ACAD10, CCN2, RHBG, CCKBR,
DLG1, TCTN3, DMRT2, ABTB1, CDH20, TENT2, ATP7A, CHSY3, ANKRD22, SPATA19, WDR62, DDX42, CCND1, ATP12A, DPY19L1, CD3E, EFCAB7, ME3, TNFAIP2, PKNOX2, BHLHA9, HOXD13, DSC3, FBLN2, SPMIP10,
ACSM4, MAPK8, POP4, COA5, ARL1, LMBRD2, UBE2E1, NSD1, PXK, NUDT11, GNPNAT1, PCDHA5, HS3ST2, PRG2, FBRSL1, CALHM4, ZAR1, MET, ESCO2, FDX1, GNB1L, ITIH1, NET1, SDK2, ARL4D,
GCM2, SERPINB13, KLF13, PNRC2, WDSUB1, POU2F2, FMR1, CLSTN2, ST6GALNAC6, TATDN2, ZNRF2, MTERF2, AKT3, IRF5, TTC9B, ARFIP2, TRIB1, EFR3A, LEMD3, ZBTB33, PEX12, ZNF655, LRRTM3, DTYMK, BPIFA2,
PTBP3, PODN, MAP3K21, PCDHB4, RNF212, RPGR, NDST1, DPY30, FCGR1A, PPP1R17, PRKAA2, KNL1, AP3B2, SLC35B1, NPL, SYNJ2, PRDM1, CNBP, RYR2, DDX54, CRYL1, CHIT1, KIAA1217, C7, NBEA,
NPTX1, BMP8A, ZNF112, PLEKHG5, LAMC2, CBR4, EFNA1, ZNF710, ARX, PER1, CCAR2, NOTUM, DTWD1, SKAP2, RDH10, GRK3, MACROD2, PRDX2, MVD, IGFN1, ULK3, HECW1, FBXL3, TNFAIP3, GMPR2,
XRCC3, ASCC3, ANKRA2, SH3BP5L, ALDH3A1, FANCL, GRIA3, ADORA1, CTPS2, RETREG3, TMEM178A, R3HDM2, ZNF250, STX1A, TAS1R2, DPEP2, PTPN18, ACTR6, NCKAP1L, CASZ1, MRPS24, CREBBP, B3GALT1, PTH1R, CD84,
ZNF428, XPOT, SEMA3E, TBR1, SLF1, ZNF239, TSLP, EFNB1, SNX18, EPHB6, STARD6, FLRT1, SLC1A5, ASH1L, CFAP45, CA1, MGRN1, YPEL1, PHAF1, PDK1, FNTB, OR52I2, SNRNP27, LIMCH1, SUN1,
GSC2, MRPL55, RAI14, PCDHGA1, FAM110C, TRIAP1, VDAC1, SLMAP, NSD3, LRRC56, ACIN1, KLHL41, KCNIP3, SNAI1, MAP3K11, QTMAN, FIBCD1, ALDH1B1, TEX47, YEATS4, SYTL2, DHTKD1, KLF9, ITGB3, BIK,
LHX4, XKR5, ZNF560, BDH2, SPATC1, CUL9, ADAM12, RAB4B, MYADM, SLC35F1, NPAT, FIGLA, CARF, TPGS2, DYNLL1, GRM3, GTF2H4, SMNDC1, IGFBP4, JADE2, DHRS1, CEP68, SPATA21, FOXS1, TRIM33,
CCDC39, NSG2, GRIA2, SIRPB1, NR3C2, SMARCC1, TRIO, NUDT16L1, ICA1, TBX4, MSRB1, POLR2F, PIK3R1, H2BC4, ABCB6, PTPN20, DOCK2, NR4A3, PRSS12, CDH11, CPS1, TMEM179B, ERN1, CRLS1, NFIX,
SLC35A1, GABPA, FOXM1, CYB561D1, DPEP3, GNPDA1, POLI, PPP4R3B, ESPNL, ATP8B2, VPS72, MYO9B, PDCD1, FPGT, PLXNA2, GPR137C, RAPGEF2, DDX25, PDCD1LG2, GLOD5, SLC30A2, CHEK1, PTP4A2, NR4A1, NAGK,
AKR1C3, LARP4B, TRMT9B, ADAM10, RARG, PLEKHM1, CD2BP2, LHX2, SERINC1, HOOK1, OLFM1, ID2, IL12B, FBXO4, MYL1, TSSC4, KCNV1, ZNF593, MIOS, CORT, WDR17, OR9Q1

Low expression (553):
FAM221B, TCEA3, CHST7, CDCA4, SHLD1, HAPSTR1, DDX60, VPS50, SPO11, TRIP11, EHD2, PAX2, TAPBP, PLPP4, PATL2, ZNF627, LRRC61, FFAR4, CCDC89, LRCOL1, PSMG2, TP53I13, OC90, MAEL, NHSL1,
MIP, SLC5A8, CCDC177, BMX, PAQR5, ACTR5, TMF1, TMEM79, DNM2, PKD2L2, ANKDD1B, MEPCE, ISCU, PIKFYVE, PDE6H, COL9A2, PDE3A, CST8, ATP11C, IZUMO1R, NID2, CYP2E1, GSTCD, TAS2R40, PRSS41,
SPMIP3, RIC8B, GNG7, SULT1C3, BET1, GPR160, GSTM2, CHORDC1, CDC50B, FERMT3, HYAL3, SOX15, BMPR1B, MYLK4, FAM209B, SLC25A25, GPR22, SNRNP48, DECR1, UBE2V2, UVSSA, LOC101929469, PKP4, OR2AG1, RENBP,
EPAS1, LARS2, PIK3R4, POLR2B, CYP2C18, JAG1, SLC38A10, CHAF1A, CEP120, RTN4IP1, TAFA5, WDR55, GKAP1, IGBP1, LIPH, ITPKB, OR52H1, DNAJB4, TFPI, TIMP3, PRDM14, MAB21L2, LMOD2, RLBP1, TCN2,
SCN10A, MCM8, CYP1B1, PNP, MRGPRE, PDCD2L, CRYBG1, PANX3, CHEK2, NSG1, VEPH1, FBXO5, WDR46, PAK2, MKNK1, HCK, PALS1, VARS1, TRIM26, UPK3BL1, DTD1, RASIP1, SYCP2, LOC101929327, ZFAND2B,
NCF4, SPATA22, CDR2, TRPM3, ZHX3, LRMDA, NAA80, FIG4, RNF7, FBXW2, PNPLA5, HDDC2, LRRC49, MYCBPAP, MYRF, DPM3, HEPHL1, ANGEL2, DNAJC19, OLIG3, LIPI, MPND, SPR, ZFAND2A, SLC35A3,
LRP2, SGCE, EML3, MAP3K4, PTPN22, TMEM53, LANCL3, DDX52, VSIG8, PTBP2, CLRN3, PLD5, ZSWIM2, ZFHX3, PDGFRL, NOTCH4, TMEM231, INTS2, PAPPA2, ZFP82, TTLL12, NOTO, BCL6B, ADAMDEC1, JKAMP,
ZNF462, TRARG1, TGIF2, PPP4C, ERCC4, IFT122, CPSF2, C8orf58, PLA1A, REPS1, RIOX1, KRT13, CFAP54, SHE, PPY, ACADSB, KIZ, GCH1, PTRHD1, MSL1, ADAM28, SAMD4A, ERP27, METAP1, PLEKHM3,
THUMPD1, SLAMF7, B4GALNT2, CYP2C9, AMACR, MEGF11, PRPSAP2, ZBTB25, TREX1, CTNNAL1, PDK4, KLHL9, INO80D, TBX21, RAB32, CLPTM1, DSCC1, VSIG10, NFATC1, ITGAX, BPHL, SPAG7, TMED10, CFAP161, OR11H6,
FITM1, DOCK11, GLO1, SCPEP1, LAT2, IBTK, TRPM5, NAPEPLD, TKT, IRX4, NFATC2, CASKIN2, UPK3B, XDH, ECH1, LRRC8C, CD177, PCSK4, VGLL1, TMEM143, ARMCX6, FPGS, CACFD1, TMEM67, TBC1D12,
RAD17, POLR3E, FAM185A, HDX, BCL2L12, TFAP2E, GDPGP1, REG3G, ZNF2, KNTC1, NANOS3, TIMM23, SLC30A10, KIAA0040, MOK, NOS2, ZP3, MSH5, ZBTB7B, RTP1, ERI1, GPRC5B, CDADC1, FMO5, TMEM260,
NFAM1, EBF3, A3GALT2, TLL2, SRD5A3, OSTM1, GPC5, TXNRD3, ATOX1, SPATA20, UBLCP1, CLEC10A, CREB3L1, SERPINB2, DACT1, BNC2, ZNF217, RPP30, CEP164, ENKUR, NUCB1, SBNO2, PMEL, IFNGR1, HEXIM2,
PTGFR, ERVFRD-1, ZC2HC1C, PARVA, DTWD2, CD53, PRKCH, BBOX1, CENPU, ADAT1, CTNS, DNAAF11, COX10, ZBTB5, PHACTR3, HGS, CDKN2A, SPATS2, SFRP2, EIF2B3, RAD51B, PUF60, SH2D1A, ELOF1, MSRB3,
NT5C1A, GP1BA, H1-3, CIB1, MGP, EMC6, TNFRSF13C, OR7C1, COL9A1, TEX35, RPS6KB2, AXIN1, INMT, CAVIN3, BCAR1, SECISBP2, CDH17, ENTPD2, SMAD2, LRRC27, FCAMR, ZSCAN22, MAPKBP1, MZT2A, TBC1D10C,
ABCG2, TOP3A, KASH5, OSTC, TGDS, DMWD, PTPN13, NSRP1, NECAP1, RPL13, STYXL1, ENPP4, YTHDC1, TEX261, CLCN1, COPB2, TFE3, TAS2R1, ANGEL1, AAR2, C20orf96, C14orf39, CLDN2, SPP1, PRAF2,
TSPAN7, DCUN1D4, RGCC, COQ7, DERL3, TMEM207, MGMT, TMBIM1, DPP6, MESD, MOSMO, ACOXL, CALR3, MS4A2, ASB14, MS4A7, ZDHHC19, METTL21A, ZNF202, GPX2, TNFSF13B, UQCRC2, TIRAP, UBE2T, NBAS,
GSAP, ADAM32, LRRC43, OAS1, GGH, EGFL8, GPAT2, MEI4, KIF17, ZFP69, AAMP, MYLK, TSLIG1, FARSA, CDKAL1, PRSS42P, MMP7, PRDX5, RWDD3, BCS1L, USP39, ASPM, PABPC1L, TMEM204, RCBTB2,
CUL7, NINL, MYL9, RPP21, TSHZ1, HHAT, SFT2D2, COA8, RTL1, WDR35, DRAXIN, OVCA2, SNAPC4, SLC16A8, PLXNB2, GEMIN5, LMCD1, MMP15, KIRREL2, PCOLCE, ECSIT, EMG1, CDC27, EPB41L3, NUP93,
ST18, NDUFA12, CCDC127, ABHD4, LRSAM1, SPG7, CGAS, SPAG6, RNASEH2B, FABP5, POF1B, TRIM56, GPR107, LSM14B, TNIP3, TMEM176A, RIT1, CLEC4D, REEP4, LRAT, MAP3K19, OR10A2, SPTSSB, TMEM106C, CCM2,
GPN3, IFNK, ZNF23, SIGIRR, ANGPTL4, MROH6, NAP1L4, OR52B2, MRPL19, HADHA, PTTG1IP, SH3PXD2B, HIPK1, XKR6, SERPIND1, TCF7L1, HACL1, NSUN4, PCDHA6, GDPD4, PTTG1, TRMT10A, SHROOM4, COX17, MRGPRG,
EVA1A, ISOC1, KBTBD3, PBDC1, LAMTOR4, C16orf54, SLC38A9, USP19, TRMT11, FSIP1, SMPD2, ARL6IP6, OR10C1, LPO, ZNF521, PPIH, SERPINE2, RNASE4, FAH, USP18, PENK, EFCC1, DCK, OR14J1, ACADS,
CD8B, C20orf141, CCDC34, KCNU1, MEOX2, MTR, DHRS13, FBP1, CAPN5, TRIM38, NOC3L, EAF2, RASSF2, SIGLEC8, AGTRAP, POU2AF2, ARRDC5, TMEM225, FTMT, CHERP, RASEF, ZNF454, OR7A17, COL4A5, TMEM208,
SUPV3L1, PAQR6, TYRP1
